GO term: transmembrane transport
Species: Aspergillus nidulans FGSC A4
Database: Gene Ontology annotations
Description: The process in which a solute is transported across a lipid bilayer, from one side of a membrane to the other.
Identifier: GO:0055085
Synonyms: membrane transport
Parent terms: is a transport; is a cellular process
Child terms with annotated genes: sulfite transmembrane transport (2); glycerophosphodiester transmembrane transport (3); amino acid transmembrane transport (72); antimonite transmembrane transport (1); nitrate transmembrane transport (3); nucleotide-sugar transmembrane transport (6); polyol transmembrane transport (17); carbohydrate transmembrane transport (93); monoatomic ion transmembrane transport (254); vacuolar transmembrane transport (15); phosphate ion transmembrane transport (9); borate transmembrane transport (1); vitamin transmembrane transport (5); oligopeptide transmembrane transport (11); RNA import into mitochondrion (1); azole transmembrane transport (20); xenobiotic export from cell (2); cytosol to endoplasmic reticulum transport (1); protein transmembrane transport (41); urea transmembrane transport (4); phytochelatin transmembrane transport (1); ammonium transmembrane transport (4); purine-containing compound transmembrane transport (8); pyrimidine-containing compound transmembrane transport (6); import across plasma membrane (27); export across plasma membrane (14); cytosol to Golgi apparatus transport (2); nucleoside transmembrane transport (2); nucleotide transmembrane transport (8); S-adenosyl-L-methionine transmembrane transport (2); polyamine transmembrane transport (6); sulfate transmembrane transport (4); carnitine transmembrane transport (1); O-acyl-L-carnitine transmembrane transport (1); carboxylic acid transmembrane transport (58); mitochondrial transmembrane transport (27)
Aspect: biological process
Evidence codes: IBA biological aspect of ancestor; IDA direct assay; IEA electronic annotation; IMP mutant phenotype

Genes annotated directly (1):
- ANIA_02730 (sulfate permease sB): acts upstream of or within, IDA PMID:17223367; IMP PMID:17223367 | involved in, IEA

Genes annotated directly: involved in, IBA; IEA (154):
ANIA_06344, ANIA_04241, ANIA_10152, ANIA_02372, ANIA_01691, ANIA_08760, ANIA_05628, ANIA_09291, ANIA_06779, ANIA_10013, ausY, ANIA_11103, ANIA_01612, ANIA_01290, ANIA_08459, ANIA_00498, mirD, ANIA_00739, ANIA_08077, ANIA_00970, mirC, ANIA_05284, ANIA_06443, ANIA_08983, ANIA_08957,
ANIA_08474, ANIA_08993, ANIA_05323, ANIA_04119, ANIA_03398, ANIA_05763, ANIA_08621, hmt1, ANIA_08083, ANIA_01766, ANIA_03210, ANIA_06942, ANIA_07729, mirA, ANIA_03608, ANIA_06477, ANIA_07112, ANIA_10036, ANIA_06451, ANIA_10951, ANIA_02707, ANIA_03985, ANIA_00404, ANIA_10062, ANIA_06871,
ANIA_02841, ANIA_04313, afoB, ANIA_11087, ANIA_00332, ANIA_01243, ANIA_08610, ANIA_00732, ANIA_08089, ANIA_02985, ANIA_07779, ANIA_08365, ANIA_07466, ANIA_07225, ANIA_08416, ANIA_07879, ANIA_08340, ANIA_10207, ANIA_03105, ANIA_07200, mirB, ANIA_03270, ANIA_03383, ANIA_06418, ANIA_01240,
ANIA_04180, ANIA_07839, ANIA_07295, ANIA_06019, ANIA_03491, ANIA_07790, ANIA_03237, ANIA_03041, ANIA_02643, ANIA_10920, ANIA_04103, ANIA_03264, ANIA_05540, ANIA_10812, ANIA_06417, ANIA_03157, ANIA_00201, ANIA_05370, ANIA_02675, ANIA_07972, ANIA_07167, ANIA_05198, ANIA_05107, ANIA_11211, ANIA_08150,
ANIA_06237, sit1, alnE, ANIA_02531, atm1, ANIA_06928, ANIA_00374, ANIA_08122, ANIA_02613, ANIA_10823, ANIA_06063, ANIA_03352, ANIA_06277, ANIA_03160, atrD, ANIA_04091, ANIA_07390, ANIA_01481, ANIA_08316, ANIA_04817, ANIA_00489, ANIA_07676, ANIA_03888, ANIA_11120, ANIA_09342,
ANIA_07936, ANIA_07585, mdr2, ANIA_03254, ANIA_10958, ANIA_05329, ANIA_00225, atnC, ANIA_10286, ANIA_05656, ANIA_02794, ANIA_05559, ANIA_09165, ANIA_08499, ANIA_08095, mfs56, ANIA_07272, ANIA_03884, ANIA_05369, ANIA_06774, ANIA_00015, ANIA_02869, sit2, atrC, ANIA_00469,
ANIA_08911, ANIA_06804, ANIA_10845, ANIA_10377

Genes annotated directly: involved in, IEA (459):
alcS, ANIA_00029, ANIA_00042, ANIA_00208, ANIA_00217, ANIA_00233, ANIA_00250, ANIA_00257, ANIA_00366, ANIA_00382, ANIA_00399, ANIA_00418, ANIA_00471, ANIA_00473, ANIA_00497, ANIA_00501, ANIA_00528, ANIA_00547, ANIA_00581, ANIA_00601, ANIA_00614, ANIA_00660, ANIA_00713, ANIA_00771, ANIA_00782,
ANIA_00789, ANIA_00811, ANIA_00830, ANIA_00856, ANIA_00870, ANIA_00890, ANIA_00930, ANIA_00938, ANIA_00993, ANIA_01014, ANIA_01061, ANIA_01073, ANIA_01109, ANIA_01110, ANIA_01145, ANIA_01174, ANIA_01185, ANIA_01186, ANIA_01276, ANIA_01423, ANIA_01427, ANIA_01457, ANIA_01472, ANIA_01489, ANIA_01506,
ANIA_01577, ANIA_01581, ANIA_01631, ANIA_01659, ANIA_01681, ANIA_01702, ANIA_01724, ANIA_01795, ANIA_01797, ANIA_01830, ANIA_01865, ANIA_01876, ANIA_01889, ANIA_01917, ANIA_01920, ANIA_02043, ANIA_02074, ANIA_02173, ANIA_02196, ANIA_02201, ANIA_02232, ANIA_02282, ANIA_02287, ANIA_02288, ANIA_02308,
ANIA_02321, ANIA_02344, ANIA_02358, ANIA_02368, ANIA_02401, ANIA_02465, ANIA_02466, ANIA_02468, ANIA_02475, ANIA_02544, ANIA_02560, ANIA_02584, ANIA_02585, ANIA_02591, ANIA_02598, ANIA_02601, ANIA_02614, ANIA_02625, ANIA_02656, ANIA_02663, ANIA_02665, ANIA_02729, ANIA_02746, ANIA_02781, ANIA_02783,
ANIA_02814, ANIA_02822, ANIA_02831, ANIA_02840, ANIA_02864, ANIA_02958, ANIA_02959, ANIA_02962, ANIA_02974, ANIA_03066, ANIA_03081, ANIA_03115, ANIA_03143, ANIA_03195, ANIA_03199, ANIA_03204, ANIA_03220, ANIA_03221, ANIA_03231, ANIA_03232, ANIA_03233, ANIA_03247, ANIA_03261, ANIA_03287, ANIA_03301,
ANIA_03304, ANIA_03329, ANIA_03345, ANIA_03347, ANIA_03357, ANIA_03359, ANIA_03408, ANIA_03479, ANIA_03498, ANIA_03503, ANIA_03515, ANIA_03556, ANIA_03658, ANIA_03722, ANIA_03776, ANIA_03836, ANIA_03876, ANIA_03915, ANIA_03952, ANIA_03988, ANIA_03990, ANIA_03997, ANIA_04019, ANIA_04064, ANIA_04097,
ANIA_04098, ANIA_04106, ANIA_04107, ANIA_04109, ANIA_04124, ANIA_04129, ANIA_04131, ANIA_04148, ANIA_04150, ANIA_04152, ANIA_04157, ANIA_04173, ANIA_04250, ANIA_04266, ANIA_04277, ANIA_04316, ANIA_04328, ANIA_04337, ANIA_04352, ANIA_04374, ANIA_04378, ANIA_04402, ANIA_04478, ANIA_04481, ANIA_04482,
ANIA_04526, ANIA_04590, ANIA_04604, ANIA_04621, ANIA_04628, ANIA_04630, ANIA_04640, ANIA_04649, ANIA_04749, ANIA_04772, ANIA_04816, ANIA_04826, ANIA_05029, ANIA_05032, ANIA_05035, ANIA_05050, ANIA_05067, ANIA_05103, ANIA_05104, ANIA_05132, ANIA_05140, ANIA_05187, ANIA_05236, ANIA_05263, ANIA_05275,
ANIA_05291, ANIA_05302, ANIA_05304, ANIA_05347, ANIA_05356, ANIA_05394, ANIA_05545, ANIA_05549, ANIA_05551, ANIA_05596, ANIA_05636, ANIA_05650, ANIA_05678, ANIA_05734, ANIA_05742, ANIA_05801, ANIA_05821, ANIA_05856, ANIA_05860, ANIA_05890, ANIA_05917, ANIA_05935, ANIA_05968, ANIA_06053, ANIA_06088,
ANIA_06095, ANIA_06098, ANIA_06107, ANIA_06118, ANIA_06216, ANIA_06254, ANIA_06311, ANIA_06381, ANIA_06387, ANIA_06412, ANIA_06429, ANIA_06436, ANIA_06452, ANIA_06454, ANIA_06461, ANIA_06468, ANIA_06481, ANIA_06623, ANIA_06669, ANIA_06703, ANIA_06757, ANIA_06770, ANIA_06778, ANIA_06783, ANIA_06805,
ANIA_06811, ANIA_06831, ANIA_06834, ANIA_06845, ANIA_06848, ANIA_06870, ANIA_06883, ANIA_06923, ANIA_06934, ANIA_06940, ANIA_06960, ANIA_06986, ANIA_07021, ANIA_07027, ANIA_07067, ANIA_07088, ANIA_07097, ANIA_07119, ANIA_07137, ANIA_07138, ANIA_07147, ANIA_07150, ANIA_07173, ANIA_07240, ANIA_07242,
ANIA_07243, ANIA_07250, ANIA_07287, ANIA_07304, ANIA_07344, ANIA_07351, ANIA_07373, ANIA_07380, ANIA_07392, ANIA_07510, ANIA_07557, ANIA_07571, ANIA_07618, ANIA_07648, ANIA_07667, ANIA_07671, ANIA_07673, ANIA_07702, ANIA_07796, ANIA_07797, ANIA_07866, ANIA_07898, ANIA_07916, ANIA_07938, ANIA_07955,
ANIA_07958, ANIA_07967, ANIA_08018, ANIA_08029, ANIA_08084, ANIA_08100, ANIA_08112, ANIA_08127, ANIA_08198, ANIA_08248, ANIA_08279, ANIA_08318, ANIA_08334, ANIA_08342, ANIA_08344, ANIA_08347, ANIA_08352, ANIA_08366, ANIA_08374, ANIA_08390, ANIA_08394, ANIA_08400, ANIA_08423, ANIA_08448, ANIA_08464,
ANIA_08467, ANIA_08495, ANIA_08502, ANIA_08507, ANIA_08536, ANIA_08538, ANIA_08556, ANIA_08595, ANIA_08623, ANIA_08647, ANIA_08659, ANIA_08726, ANIA_08737, ANIA_08768, ANIA_08785, ANIA_08789, ANIA_08791, ANIA_08812, ANIA_08813, ANIA_08814, ANIA_08816, ANIA_08875, ANIA_08889, ANIA_08892, ANIA_08901,
ANIA_08903, ANIA_08912, ANIA_08915, ANIA_08934, ANIA_08936, ANIA_08955, ANIA_08972, ANIA_08990, ANIA_08995, ANIA_08996, ANIA_09000, ANIA_09010, ANIA_09133, ANIA_09169, ANIA_09173, ANIA_09174, ANIA_09184, ANIA_09280, ANIA_09289, ANIA_09294, ANIA_09295, ANIA_09300, ANIA_09333, ANIA_09336, ANIA_09344,
ANIA_09370, ANIA_09379, ANIA_09392, ANIA_09393, ANIA_09441, ANIA_09456, ANIA_09472, ANIA_09490, ANIA_09494, ANIA_10075, ANIA_10115, ANIA_10136, ANIA_10155, ANIA_10172, ANIA_10203, ANIA_10221, ANIA_10267, ANIA_10319, ANIA_10321, ANIA_10332, ANIA_10410, ANIA_10428, ANIA_10445, ANIA_10487, ANIA_10658,
ANIA_10662, ANIA_10666, ANIA_10669, ANIA_10683, ANIA_10686, ANIA_10692, ANIA_10720, ANIA_10825, ANIA_10861, ANIA_10862, ANIA_10876, ANIA_10891, ANIA_10902, ANIA_10905, ANIA_10949, ANIA_10972, ANIA_11016, ANIA_11029, ANIA_11037, ANIA_11092, ANIA_11116, ANIA_11138, ANIA_11153, ANIA_11167, ANIA_11196,
ANIA_11209, ANIA_11215, ANIA_11218, ANIA_11365, ANIA_12082, apdF, atrA, atrB, atrF, azgA, B2M1L6, cch1, crnA, fcyB, fmqE, gmt1, hut1, hxnP, hxt8, mch1, mfsA, optB, optF, prnB, pxa1,
qutD, tom40, tpc1, uapA, uapC, zrfA, zrfB, zrfC, zrfD

Genes annotated directly: involved in, IBA (15):
- ANIA_01950 (transient receptor potential ion channel family protein)
- ANIA_04904 (anion exchange family protein)
- ANIA_10367 (ion-transporting P-type ATPase SPF1)
- ANIA_01647 (uncharacterized protein)
- ANIA_08864 (putative P-type ATPase)
- ANIA_10604 (uncharacterized protein)
- ANIA_06369 (putative ABC transporter)
- ANIA_09382 (uncharacterized protein)
- ANIA_03665 (sulfate transporter family protein)
- ANIA_03472 (uncharacterized protein)
- ANIA_10984 (uncharacterized protein)
- ANIA_07443 (transient receptor potential ion channel family protein)
- glfB (UDP-galactofuranose transporter ugtA)
- ANIA_00218 (anion exchange family protein)
- ANIA_05194 (putative ATP-dependent permease ADP1)

Further genes annotated to more specific terms (213):
acpA amcA AN0122 AN3663 ANIA_00066 ANIA_00110 ANIA_00209 ANIA_00229 ANIA_00275 ANIA_00318 ANIA_00346 ANIA_00357 ANIA_00417 ANIA_00559 ANIA_00700 ANIA_00924 ANIA_00943 ANIA_01022 ANIA_01076 ANIA_01101 ANIA_01105 ANIA_01133 ANIA_01181 ANIA_01195 ANIA_01199
ANIA_01211 ANIA_01269 ANIA_01442 ANIA_01505 ANIA_01523 ANIA_01628 ANIA_01839 ANIA_01892 ANIA_02053 ANIA_02132 ANIA_02218 ANIA_02251 ANIA_02315 ANIA_02414 ANIA_02821 ANIA_02823 ANIA_02827 ANIA_02875 ANIA_02876 ANIA_02880 ANIA_02934 ANIA_02947 ANIA_02977 ANIA_03088 ANIA_03117
ANIA_03168 ANIA_03207 ANIA_03209 ANIA_03223 ANIA_03375 ANIA_03461 ANIA_03681 ANIA_03781 ANIA_03813 ANIA_03948 ANIA_04056 ANIA_04101 ANIA_04209 ANIA_04287 ANIA_04288 ANIA_04297 ANIA_04387 ANIA_04428 ANIA_04477 ANIA_04508 ANIA_04510 ANIA_04580 ANIA_04589 ANIA_04633 ANIA_04645
ANIA_04718 ANIA_04733 ANIA_04814 ANIA_04836 ANIA_04859 ANIA_04941 ANIA_04990 ANIA_05049 ANIA_05083 ANIA_05088 ANIA_05167 ANIA_05298 ANIA_05367 ANIA_05493 ANIA_05588 ANIA_05606 ANIA_05629 ANIA_05633 ANIA_05720 ANIA_05743 ANIA_05876 ANIA_05880 ANIA_06071 ANIA_06077 ANIA_06087
ANIA_06115 ANIA_06127 ANIA_06232 ANIA_06255 ANIA_06258 ANIA_06269 ANIA_06299 ANIA_06348 ANIA_06442 ANIA_06631 ANIA_06642 ANIA_06690 ANIA_06782 ANIA_06909 ANIA_07317 ANIA_07360 ANIA_07463 ANIA_07603 ANIA_07721 ANIA_07766 ANIA_07777 ANIA_07826 ANIA_08021 ANIA_08022 ANIA_08026
ANIA_08059 ANIA_08069 ANIA_08130 ANIA_08219 ANIA_08246 ANIA_08274 ANIA_08280 ANIA_08762 ANIA_08842 ANIA_08956 ANIA_08966 ANIA_09033 ANIA_09107 ANIA_09118 ANIA_09146 ANIA_10018 ANIA_10056 ANIA_10097 ANIA_10159 ANIA_10166 ANIA_10215 ANIA_10229 ANIA_10235 ANIA_10250 ANIA_10305
ANIA_10338 ANIA_10343 ANIA_10568 ANIA_10626 ANIA_10676 ANIA_10782 ANIA_10804 ANIA_10828 ANIA_10982 ANIA_11011 ANIA_11107 ANIA_11251 ANIA_11303 ANIA_11332 ANIA_11347 ANIA_11444 ANID_20000 ANID_20001 ANID_20002 ANID_20004 ANID_20005 ANID_20007 ANID_20008 ANID_20010 ANID_20011
ANID_20012 ANID_20014 ANID_20017 ANID_20018 ANID_20019 atg22-1 atg22-2 atp4 atp8 atp9 ctpA erg9 gmt2 grpE hsp70 mrsA pam16 pam17 pam18 pex1 pex10 pex12 pex13 pex14 pex20
pex6 pex7 pmcA pmcB pmcC pmp47 pmr1 rip1 tim21 tim44 tim50 tom70 yvc1
